microRNA set: ITGB7
Species: Homo sapiens
Database: miEAA, NPInter mature

microRNAs (7):
- hsa-miR-326
- hsa-miR-34c-5p
- hsa-miR-449a
- hsa-miR-449b-3p
- hsa-miR-330-3p
- hsa-miR-760
- hsa-miR-34a-3p
